peg3
Homo sapiens, Harmonizome dataset GeneRIF Biological Term Annotations

paternally expressed 3. In human, ZIM2 and PEG3 are treated as two distinct genes though they share multiple 5' exons and a common promoter and both genes are paternally expressed (PMID:15203203). Alternative splicing events connect their shared 5' exons either with the remaining 4 exons unique to ZIM2, or with the remaining 2 exons unique to PEG3. In contrast, in other mammals ZIM2 does not undergo imprinting and, in mouse, cow, and likely other mammals as well, the ZIM2 and PEG3 genes do not share exons. Human PEG3 protein belongs to the Kruppel C2H2-type zinc finger protein family. PEG3 may play a role in cell proliferation and p53-mediated apoptosis. PEG3 has also shown tumor suppressor activity and tumorigenesis in glioma and ovarian cells. Alternative splicing of this PEG3 gene results in multiple transcript variants encoding distinct isoforms. [provided by RefSeq, Sep 2009] (NCBI Entrez Gene Database, 5178)

Set type: biological term
Association: gene-biological term associations from literature-supported statements describing functions of genes
Measurement: association by literature curation

Genes (7):
- CDC25B (cell division cycle 25B)
- MELK (maternal embryonic leucine zipper kinase)
- IGF2 (insulin like growth factor 2)
- PEG3-AS1 (PEG3 antisense RNA 1)
- ZIM2 (zinc finger imprinted 2)
- PEG3 (paternally expressed 3)
- MECP2 (methyl-CpG binding protein 2)
